SOX15 (SRY-box transcription factor 15)
Homo sapiens, ChEA3 tissue library, heart

Content: genes co-expressed with the factor in samples of this tissue

Co-expressed genes (300):
PTPRN, DPEP3, GRM4, C1QL2, RTBDN, LYPD3, CLDN7, MAGEB17, TUBB2B, HMGA1, FBXL16, GRB7, SNCB, AADACL3, GARIN1B, VGF, HLA-G, PALM3, CRB3, PADI3, MATK, ANKRD33, C7orf57, BARX1, RESP18,
SLC32A1, CCDC92B, ZNF165, MROH3P, ENO2, ANO9, UNC5A, GABRD, CAPG, SEMG1, UPP1, AC104131.1, CYP2S1, NUDT15, FAM131B, CD164L2, UBBP4, EPHA1, RTN4R, ELMO3, CPNE9, ST14, HTR2C, MAB21L4, SFN,
CLDN3, GDAP1L1, DENND1C, CKMT1A, PYDC1, SPINT1, CARMIL2, ENTPD2, ADGRG5, CHRNA9, LSR, GAL, RDH8, PLAU, SEPHS1, LMTK3, KLC3, LARGE2, FBXO2, C1orf94, C19orf84, LLNLF-173C4.2, ARHGAP40, STMN4, CKMT1B,
SOX14, PKP3, POU2F3, TLX3, TMEM132D, FGF4, ETV4, KRTCAP3, PRSS8, GRIK5, GPR143, EBI3, EPHX3, DBNDD1, CRYBG2, LPO, KREMEN2, CALB1, PYY, CLDN6, TUBB2A, CBLC, RPL8, P2RX2, TRBC2,
NANOGP8, GAPDHP65, NECAB2, SMIM24, KLK13, DPPA2, GAPDHP63, KDF1, C13orf42, GAPDHP51, ZNF581, SCGB3A2, KRT75, BRSK2, SUSD3, GRIK4, RTP1, TMPRSS11E, MAST1, ECEL1, MAGEA2B, RPS6KA1, FCHO1, KCNF1, TTC9,
POU3F1, SYT5, LGALS7B, PRKCZ, AP1M2, RP11-104D3.2, TPSP2, EEF1A1P17, KIF21B, LCK, SEMA6A, AF165138.7, RP11-44N17.1, BAIAP3, KIF1A, F2RL1, DRD4, EEF1A1P38, RPL39L, ANKRD24, SLC4A11, CRMP1, SNRPA, EEF1A1P15, GAPDHP44,
ZIC2, KLK8, GRHL3, ZFP42, CD19, TAC1, GNG4, FKBP1B, RBM46, GUCA1A, SLC7A10, CDH1, RP11-214N15.5, EEF1A1P24, RAX, LTB, TMEM125, CLN8, KIF5A, AEN, SPATA16, PHC1, B3GAT1, CDC42BPG, RP11-759L5.2,
ACTBP2, GABRQ, LHFPL4, TBX1, METTL27, AC016577.1, RAB38, AC007325.2, STX3, MEIOB, HRK, EEF1A1P27, KCNQ2, EEF1A1P7, RHOV, RP11-240B13.2, TUBB2BP1, ACTG1, ADGRB1, VSTM2B, NYAP1, HSD17B14, KLHL17, TERT, GLIPR1L1,
FOXH1, POU5F1, BCL2L12, NANOGP1, FBL, TUBB3, PKMYT1, HTR3A, PMEL, IFITM1, CORO2A, EEF1A1P12, COL7A1, RP11-343B5.1, PLEKHG6, FAM120A2P, C19orf33, ESPN, RPL4P3, HHLA1, INA, PRKCG, RASAL1, PPM1J, PDE6G,
POTEKP, ABRACL, NANOGP2, UBBP1, CARMIL3, RPL10L, TRIML2, SSC4D, CATSPERQ, NLRP7, CILP2, RASGEF1A, PYCARD, NPAS1, RPS15AP25, ALPL, FGF19, PDZD4, HPDL, RPS23P7, FOXB1, MAGEA4, SH2D3A, C2CD4C, RP11-88I21.1,
GPR3, RP11-389O22.4, THOC6, FTLP14, RP3-406A7.1, GABRA5, SOCS1, RPSAP28, GAP43, CDC20, CHGA, ADD2, SPANXC, CPSF4, GAPDHP29, GH2, PIPOX, TBXT, ALDOAP1, RP11-307I14.2, BBC3, PPP2R2C, RP11-627K11.1, ACD, KYAT1,
LRRC8A, RCE1, LPAR2, RP11-277E18.2, CLMB, MAD2L2, MATN4, RP11-543B16.2, PMAIP1, TCERG1L, SULT4A1, PABPC1L2B, FA2H, CTD-2063L20.1, NUDT1, PAEP, ABHD12B, OR52A1, ATP8B3, NLRP2, CTD-2061E19.1, RP11-388B24.4, CKS2, RBPJL, RPSAP11
